Gene list: PRE5
Organism: Saccharomyces cerevisiae
Source: YeastEnrichr library PPI Hubs BioGRID 2018
Set type: interaction partners of the named gene

Genes (75):
- RDR1 (Rdr1p)
- CSE4 (centromeric DNA-binding histone H3-like protein CSE4)
- SHE2 (She2p)
- OPTN
- MTUS2
- CEP76
- PRE1 (proteasome core particle subunit beta 4)
- SUB2 (ATP-dependent RNA helicase SUB2)
- PSE1 (importin PSE1)
- YAP3 (Yap3p)
- UBP6 (ubiquitin-specific protease UBP6)
- PRE6 (proteasome core particle subunit alpha 4)
- PUP1 (proteasome core particle subunit beta 2)
- PRE2 (proteasome core particle subunit beta 5)
- RPN1 (proteasome regulatory particle base subunit RPN1)
- MOG1 (Ran GTPase-binding protein MOG1)
- POC4 (Poc4p)
- NAB2 (mRNA-binding protein NAB2)
- SBP1 (Sbp1p)
- RPN2 (proteasome regulatory particle base subunit RPN2)
- SRO9 (Sro9p)
- PPH22 (phosphoprotein phosphatase 2A catalytic subunit PPH22)
- RPN10 (proteasome regulatory particle base subunit RPN10)
- CALCOCO2
- PRE10 (proteasome core particle subunit alpha 7)
- MIF4GD
- PRE7 (proteasome core particle subunit beta 6)
- RPN8 (proteasome regulatory particle lid subunit RPN8)
- HHT2 (histone H3)
- CARD9
- HHT1 (histone H3)
- TRIM27
- MLP2 (Mlp2p)
- PTC7 (type 2C protein phosphatase PTC7)
- PRE5 (proteasome core particle subunit alpha 6)
- CTF4 (chromatin-binding protein CTF4)
- RPC82 (DNA-directed RNA polymerase III subunit C82)
- UMP1 (Ump1p)
- GCN5 (histone acetyltransferase GCN5)
- GCR2 (Gcr2p)
- URE2 (glutathione peroxidase)
- SUS1 (Sus1p)
- SLF1 (Slf1p)
- UBC
- FUB1 (Fub1p)
- RPN12 (proteasome regulatory particle lid subunit RPN12)
- PRE8 (proteasome core particle subunit alpha 2)
- PRE4 (proteasome core particle subunit beta 7)
- NECAB2
- PUP2 (proteasome core particle subunit alpha 5)
- SCL1 (proteasome core particle subunit alpha 1)
- ECM29 (Ecm29p)
- RPN9 (proteasome regulatory particle lid subunit RPN9)
- SGF73 (deubiquitination module subunit SGF73)
- MOT2 (CCR4-NOT core ubiquitin-protein ligase subunit MOT2)
- SSB2 (Hsp70 family ATPase SSB2)
- BBOX1
- RPN11 (proteasome regulatory particle lid subunit RPN11)
- RPT5 (proteasome regulatory particle base subunit RPT5)
- CMR1 (Cmr1p)
- TOM1 (E3 ubiquitin-protein ligase TOM1)
- MCM6 (MCM DNA helicase complex subunit MCM6)
- ADA2 (chromatin-binding transcription regulator ADA2)
- BNI1 (formin BNI1)
- RPN5 (proteasome regulatory particle lid subunit RPN5)
- MCM2 (MCM DNA helicase complex subunit MCM2)
- HOMER3
- ADD66 (Add66p)
- EST1 (Est1p)
- RPB10 (DNA-directed RNA polymerase core subunit RPB10)
- DCTPP1
- PRE9 (proteasome core particle subunit alpha 3)
- BRE5 (Bre5p)
- RAD54B
- PRE3 (proteasome core particle subunit beta 1)
